Organism: Homo sapiens
Source: MSigDB 2026.2.Hs, GO biological process

Members (37):
- MEOX2 (mesenchyme homeobox 2)
- LFNG (LFNG O-fucosylpeptide 3-beta-N-acetylglucosaminyltransferase)
- SEMA3C (semaphorin 3C)
- LOXL3 (lysyl oxidase like 3)
- TCAP (titin-cap)
- PPP2R3A (protein phosphatase 2 regulatory subunit B''alpha)
- TAF10 (TATA-box binding protein associated factor 10)
- SMO (smoothened, frizzled class receptor)
- RIPPLY1 (ripply transcriptional repressor 1)
- WNT1 (Wnt family member 1)
- CRB2 (crumbs cell polarity complex component 2)
- NKD1 (NKD inhibitor of Wnt signaling pathway 1)
- CDX2 (caudal type homeobox 2)
- PLXNA2 (plexin A2)
- SHH (sonic hedgehog signaling molecule)
- RIPPLY2 (ripply transcriptional repressor 2)
- WNT3A (Wnt family member 3A)
- WNT4 (Wnt family member 4)
- MTHFD1 (methylenetetrahydrofolate dehydrogenase, cyclohydrolase and formyltetrahydrofolate synthetase 1)
- CDX1 (caudal type homeobox 1)
- TBXT (T-box transcription factor T)
- MESP1 (mesoderm posterior bHLH transcription factor 1)
- MESP2 (mesoderm posterior bHLH transcription factor 2)
- FOXC2 (forkhead box C2)
- NKX3-1 (NK3 homeobox 1)
- TBX18 (T-box transcription factor 18)
- FRZB (frizzled related protein)
- IHH (Indian hedgehog signaling molecule)
- SFRP2 (secreted frizzled related protein 2)
- SIX1 (SIX homeobox 1)
- SIX4 (SIX homeobox 4)
- PTCH1 (patched 1)
- FOXC1 (forkhead box C1)
- FOXB1 (forkhead box B1)
- COBL (cordon-bleu WH2 repeat protein)
- DLL1 (delta like canonical Notch ligand 1)
- MEOX1 (mesenchyme homeobox 1)

Gene set: GOBP_SOMITE_DEVELOPMENT
somite development
Exact source: GO:0061053
